Zygosaccharomyces rouxii: curated Gene Ontology annotations
Source: UniProt-GOA
Evidence codes: IGI genetic interaction; ISS sequence or structural similarity

trehalose biosynthetic process (biological process, GO:0005992)
- TPS1 (Alpha,alpha-trehalose-phosphate synthase [UDP-forming]): involved in, IGI with UniProtKB:Q00764 PMID:12748054
- TPS2 (Trehalose-phosphatase): involved in, IGI with UniProtKB:P31688 PMID:12748054

protein serine kinase activity (molecular function, GO:0106310)
- HOG1 (Mitogen-activated protein kinase HOG1): enables, ISS

trehalose synthase activity (molecular function, GO:0102986)
- TPS1: enables, IGI with UniProtKB:Q00764 PMID:12748054

trehalose-phosphatase activity (molecular function, GO:0004805)
- TPS2: enables, IGI with UniProtKB:P31688 PMID:12748054
